Transcription factor: TBX21 (T-box transcription factor 21) (part 3 of 3)
Species: Homo sapiens
Database: UniBind robust binding sites
Method: ChIP-seq peaks with a well-placed motif match, within 1000 bases of a transcription start site; from most of the collection's experiments

Genes with a site, most supported first, continued:
KAT14, PET117, SMIM26, ENSG00000284776, NAA20, RPS15AP1, ENSG00000279164, GZF1, NAPB, CST7, APMAP, AL035661.2, PYGB, ABHD12, GINS1, NANP, ZNF337-AS1, ZNF337, ENSG00000226465, BCL2L1, TM9SF4, AL121583.1, ASXL1, LOC101929698, NOL4L,
C20orf203, COMMD7, CDK5RAP1, ENSG00000288878, CBFA2T2, CHMP4B, ZNF341-AS1, RALY, RALY-AS1, EIF2S2, AHCY, PIGU, TRPC4AP, EDEM2, ENSG00000235214, EIF6, ERGIC3, FER1L4, CPNE1, RBM12, SAMHD1, MANBAL, BLCAP, CTNNBL1, TTI1,
RPRD1B, SNHG17, SNHG11, ACTR5, PPP1R16B, RN7SL116P, MYBL2, TTPAL, SERINC3, STK4-DT, SLPI, SDC4, SYS1, SYS1-DBNDD2, UBE2C, ACOT8, ZSWIM3, AL162458.1, ZNF335, ELMO2, LOC100131496, PREX1, ARFGEF2, CSE1L, CSE1L-DT,
STAU1, DDX27, SPATA2, PEDS1-UBE2V1, PEDS1, CEBPB, CEBPB-AS1, NFATC2, ZFP64, AL391097.2, ENSG00000235415, PFDN4, MIMS2, RTF2, ZBP1, VAPB, STX16-NPEPL1, ENSG00000215440, PRELID3B, ZNF831, ENSG00000176659, CDH4-AS2, TAF4, LOC105372705, LSM14B,
ENSG00000289236, SS18L1, MTG2, ENSG00000289537, CABLES2, ENSG00000273812, ENSG00000289634, SLCO4A1, AL357033.1, MRGBP, DIDO1, GID8, ENSG00000272259, YTHDF1, NKAIN4, ARFGAP1, GMEB2, MHENCR, STMN3, ARFRP1, ZGPAT, ENSG00000273154, TPD52L2, ENSG00000268858, ENSG00000290226,
UCKL1, C20orf204, TCEA2, NRIP1, LINC02920, C21orf91, MIR155HG, MRPL39, AP001442.1, ADAMTS1, CCT8, MAP3K7CL, SOD1, ENSG00000234509, CFAP298, CFAP298-TCP10L, SYNJ1, PAXBP1-AS1, PAXBP1, EPCIP-AS1, IFNAR2, GART, SON, ENSG00000237945, CBR3,
CBR3-AS1, ENSG00000215734, TTC3, PIGP, VPS26C, AP001412.1, ETS2, PSMG1, AF129408.1, HMGN1, MX2, MX1, LINC01671, PKNOX1, HSF2BP, RRP1B, RRP1, ENSG00000288593, TRAPPC10, ITGB2, ITGB2-AS1, SLX9, LINC01547, ADARB1, SSR4P1,
MIR6815, SLC19A1, MCM3AP, YBEY, C21orf58, PCNT, PRMT2, LINC00528, PEX26, AC016027.1, ENSG00000288683, DGCR2, AC004471.1, GSC2, HIRA, MRPL40, UFD1, CDC45, COMT, TXNRD2, TANGO2, TRMT2A, RANBP1, ZNF74, KLHL22,
MED15, SNAP29, PI4KA, YDJC, SDF2L1, ENSG00000284630, YPEL1, PPM1F, ENSG00000224086, ENSG00000286129, IGLV1-51, IGLV3-19, IGLV2-18, IGLV2-14, ENSG00000288861, ENSG00000275772, BCR, BCRP8, GUSBP11, ENSG00000290440, CABIN1, SPECC1L, ENSG00000215464, SPECC1L-ADORA2A, ADORA2A,
SNRPD3, GUCD1, GGT1, HPS4, SRRD, TPST2, Z95115.2, HSCB, CHEK2, CCDC117, Z93930.2, RHBDD3, EWSR1, THOC5, ZMAT5, UQCR10, AC004882.3, RNF215, MORC2-AS1, SELENOM, LIMK2, RNU6-1128P, PATZ1, ENSG00000213888, EIF4ENIF1,
AL096701.4, PISD, DEPDC5, ENSG00000285404, YWHAH, YWHAH-AS1, ENSG00000254127, FBXO7, HMGXB4, TOM1, AL008635.1, APOL6, MYH9, MYH9-DT, AL022313.2, IFT27, IL2RB, RAC2, LGALS2, GGA1, PDXP-DT, PDXP, TOMM22, ENSG00000228274, JOSD1,
CBX7, RPL3, SNORD43, TAB1, MIEF1, GRAP2, ENSG00000261202, SGSM3, MRTFA, SLC25A17, EP300, MIR1281, RANGAP1, PHF5A, ACO2, SNU13, C22orf46P, ENSG00000184068, SREBF2, CENPM, TCF20, ENSG00000182057, LOC101927344, RRP7A, TTLL1,
NUP50, NUP50-DT, KIAA0930, SIRAL2, SMC1B, RIBC2, ATXN10, CDPF1, ENSG00000289858, GTSE1, GTSE1-DT, GRAMD4, TRCR1, BRD1, BX539320.1, TRABD, DENND6B, NCAPH2, LMF2, TYMP, ENSG00000273272, ENSG00000289947, SYCE3, MAPK8IP2, RNU6-409P,
IL5RA, CRBN, SETMAR, BHLHE40, BHLHE40-AS1, EDEM1, AC026202.2, AC026202.3, RAD18, THUMPD3, AC026191.1, SETD5, THUMPD3-AS1, BRPF1, TADA3, ARPC4, ARPC4-TTLL3, JAGN1, CRELD1, PRRT3-AS1, EMC3, ENSG00000291224, AC022007.1, TATDN2, ENSG00000289763,
ENSG00000272410, SEC13, VGLL4, MKRN2, RPL32, SNORA7A, LINC00620, CHCHD4, TMEM43, SLC6A6, RBSN, ENSG00000289750, SH3BP5, HACL1, BTD, PLCL2, TBC1D5, LOC105376975, SATB1, KAT2B, SGO1, ENSG00000231304, RPL15, NKIRAS1, TOP2B,
MIR4442, OXSM, SLC4A7, ENSG00000230807, ENSG00000272282, EOMES, AZI2, ZCWPW2, ENSG00000283563, TGFBR2, STT3B, ENSG00000288926, OSBPL10-AS1, DYNC1LI1, CLASP2, TRANK1, RNU6-1301P, LRRFIP2, ENSG00000290046, GOLGA4, GOLGA4-AS1, MYD88, OXSR1, EXOG, CSRNP1,
AC092053.2, LOC105377035, AC092053.6, SLC25A38, AC104850.2, RPSA, EIF1B, ENTPD3-AS1, CTNNB1, ULK4, SS18L2, SEC22C, ENSG00000289558, CCDC13, HIGD1A, ENSG00000280571, ENSG00000232375, C3orf86P, ENSG00000186448, ENSG00000233509, ZNF501, KIAA1143, KIF15, AC098649.1, ZDHHC3,
SACM1L, ENSG00000230530, CCR1, CCR2, CCRL2, CCR5AS, CCDC12, ENSG00000227398, SMARCC1, ZNF589, NME6, ENSG00000289043, ENSG00000164053, AC134772.1, PRKAR2A, PRKAR2A-AS1, SLC25A20, ARIH2, ARIH2OS, IMPDH2, AC137630.3, QRICH1, ENSG00000290315, DAG1, MST1R,
AC105935.1, RBM6, GNAI2, MIR5787, LINC03143, RASSF1, RASSF1-AS1, ENSG00000235058, ZMYND10, HEMK1, AC096920.1, CISH, MAPKAPK3, MANF, ENSG00000288988, DCAF1, TEX264, LOC124906237, POC1A, WDR82, BAP1, GNL3, PBRM1, GLT8D1, SPCS1,
STIMATE, STIMATE-MUSTN1, CCDC66, TASOR, ARHGEF3, APPL1, HESX1, DNASE1L3, RPP14, HTD2, PXK, PDHB, KCTD6, AC116036.2, FAM3D-AS1, CEP15, PTPRG-AS1, THOC7, SCAANT1, EOGT, ENSG00000244513, UBA3, SHQ1, PPP4R2, CPOX,
ENSG00000184220, TOMM70, LNP1, ADGRG7, TFG, ZBTB11, ZBTB11-AS1, NXPE3, ENSG00000239828, CD47, LINC01215, IFT57, PHLDB2, AC117509.1, ABHD10, SLC35A5, ATG3, SPICE1, ENSG00000285943, ENSG00000239280, GRAMD1C, AC092468.1, ARHGAP31, ARHGAP31-AS1, TMEM39A,
COX17, GSK3B-DT, LRRC58, HCLS1, PARP9, DTX3L, PARP15, SEMA5B, SEC22A, MYLK, CCDC14, UMPS, ENSG00000288713, ZNF148, ENSG00000289324, PLXNA1, PODXL2, ENSG00000285600, EEFSEC, RUVBL1, RPN1, RAB7A, RPS15AP16, HMCES, AC137695.3,
H1-10, ENSG00000206417, TOPBP1, ENSG00000291042, ENSG00000214288, ANAPC13, CEP63, ENSG00000288700, MSL2, STAG1, STAG1-DT, NCK1, NCK1-DT, DBR1, NME9, ESYT3, PIK3CB, PXYLP1, ENSG00000249540, RNF7, ENSG00000285558, ATP1B3, GK5, PLS1, DIPK2A,
PLSCR1, HLTF, HLTF-AS1, HPS3, ENSG00000240216, COMMD2, ENSG00000182000, TMEM183BP, AC117386.2, TSC22D2, SERP1, EIF2A, SIAH2, ENSG00000289005, SETP11, P2RY13, MBNL1, MBNL1-AS1, ENSG00000289885, ENSG00000290079, SLC33A1, ENSG00000284952, LOC105374174, SSR3, TIPARP,
ENSG00000240875, RSRC1, GFM1, MFSD1, AC080013.5, IFT80, SMC4, KPNA4, KRT8P12, PPM1L, ENSG00000260572, SPTSSB, LINC01322, GOLIM4, AC069243.1, TERC, Telomerase-vert, MYNN, SEC62, FHL1P1, PRKCI, ENSG00000234717, TBL1XR1, AC026355.2, PIK3CA,
PIK3CA-DT, ZNF639, GNB4, RPL29P34, ACTL6A, TTC14, TTC14-DT, B3GNT5, PARL, RPSAP31, ENSG00000283765, ENSG00000272721, AC131235.3, ABCF3, ALG3, EEF1AKMT4, EEF1AKMT4-ECE2, POLR2H, MAGEF1, LOC107986163, TRA2B, CRYGS, DNAJB11, TBCCD1, EIF4A2,
AC112907.3, RFC4, RPL39L, BCL6, ENSG00000289331, ENSG00000290021, LOC124906319, ENSG00000289385, LSG1, FAM43A, XXYLT1, ENSG00000260261, TFRC, RNF168, FBXO45, WDR53, AC092933.2, PIGX, CEP19, MELTF-AS1, ENSG00000232832, RNU6-821P, PIGG, ZNF721, TMEM175,
GAK, MAEA, UVSSA, SLBP, LETM1, MXD4, ZFYVE28, CFAP99, SLC75A1, NOP14, GRK4, HTT, NSG1, STX18, STX18-AS1, CRMP1, ENSG00000287786, MRFAP1, MRFAP1L2, LINC02482, S100P, BLOC1S4, KIAA0232, TBC1D14, AC097382.3,
TADA2B, CFAP184, GRPEL1, SH3TC1, RNA5SP152, ACOX3, TRMT44, SLC2A9-AS1, WDR1, RNA5SP155, ENSG00000289865, CPEB2, CD38, LCORL, ATP5MGP3, ENSG00000251638, ZCCHC4, ANAPC4, STIM2, STIM2-AS1, ENSG00000248340, ARAP2, ARAP2-AS1, PGCKA1, RELL1,
LINC01258, AC021860.1, KLF3, ENSG00000231160, TLR1, KLHL5, SMIM14, SMIM14-DT, PDS5A, SLC30A9, GNPDA2, COMMD8, LOC107986277, FRYL, USP46, USP46-DT, SRD5A3, ENSG00000288695, SRD5A3-AS1, CLOCK, ENSG00000272969, AASDH, ENSG00000269921, SRP72, ENSG00000289393,
HOPX, IGFBP7, AC111197.1, CENPC, UBA6, UBA6-DT, YTHDC1, UTP3, ANKRD17, ANKRD17-DT, G3BP2, SDAD1, SCARB2, FAM47E, STBD1, ENSG00000289515, ENSG00000233860, SEPTIN11, ENSG00000289586, ENSG00000234036, CCNG2, CNOT6L, ENSG00000289379, FRAS1, LOC101928893,
BMP2K, BMP2K-DT, PAQR3, ENSG00000249307, ANTXR2, PRDM8, HNRNPD, ENSG00000272677, SCD5, SEC31A, THAP9, THAP9-AS1, PLAC8, HPSE, HELQ, MRPS18C, ABRAXAS1, HSD17B11, NUDT9, PKD2, AC131944.1, ENSG00000289034, HERC3, BMPR1B, ENSG00000249599,
DAPP1, DNAJB14, BANK1, ENSG00000248161, CISD2, SLC9B1, CENPE, AC004053.1, PPA2, GSTCD, INTS12, TBCK, AIMP1, DKK2, HADH, CYP2U1-AS1, SEC24B, SEC24B-AS1, MCUB, GAR1, GAR1-DT, ENSG00000288913, ELOVL6, LOC105377366, AP1AR,
ENSG00000260526, TIFA, ZGRF1, LARP7, SNHG8, SNORA24, MAD2L1, ENSG00000250938, PRDM5, EXOSC9, AC053545.1, FGF2, SPRY1, PLK4, JADE1, SLC7A11, NOCT, ELF2, NDUFC1, NAA15, MAML3, ELMOD2, SMARCA5, ENSG00000245112, OTUD4,
ENSG00000151611, LSM6, PRMT9, ARHGAP10, NR3C2, LRBA, RPS3A, FBXW7, MIR4453HG, MIR4453, ARFIP1, TIGD4, MND1, ETFDH, C4orf46, TRIM60, LOC100420386, KLHL2, MSMO1, PALLD, AC080188.1, CLCN3, HPF1, GALNT7, GALNT7-DT,
HMGB2, ENSG00000288728, WDR17, NEIL3, RNU2-34P, CDKN2AIP, TRAPPC11, RWDD4, IRF2, AC099343.2, IRF2-DT, AC099343.4, CENPU, SLC25A4, LRP2BP, ANKRD37, AC108472.1, CYP4V2, FLJ38576, ENSG00000250971, ENSG00000188002, SDHAP3, NDUFS6, MRPL36, DAP,
DAP-DT, OTULINL, ANKH, ENSG00000272057, ZNF622, ENSG00000289112, GOLPH3, ENSG00000272086, MTMR12, ZFR, RAD1, BRIX1, DNAJC21, SPEF2, IL7R, SKP2, LMBRD2, NADK2, NIPBL, NIPBL-DT, NUP155, RICTOR, ENSG00000289196, AC114977.2, RPL37,
OXCT1, ENSG00000248668, RIMOC1, FBXO4, ENSG00000286656, ENSG00000289206, AC008875.1, AC025171.4, ZBTB35, C5orf34, AC114956.1, EMB, PARP8, ENSG00000289056, SNX18, GZMOP, MCIDAS, ANKRD55-AS1, IL6ST, IL6ST-DT, GPBP1, ENSG00000289152, PDE4D, PDE4D-AS1, ZSWIM6,
ENSG00000288936, ENSG00000288643, LRRC70, ERBIN, ENSG00000269961, SREK1, AC025442.1, ENSG00000229666, PIK3R1, CENPH, ENSG00000280187, AK6, RAD17, TAF9, ANKRA2, UTP15, HEXB, ENC1, HMGCR, AC008897.2, CERT1, POLK, POC5, F2R, ENSG00000225407,
ZBED3, ZBED3-AS1, PDE8B, WDR41, SCAMP1, SCAMP1-AS1, ARSB, HOMER1, MTX3, TRMT112P2, SERINC5, ENSG00000288741, ZCCHC9, CKMT2-AS1, RPS23, COX7C, MIR9-2, LOC102724637, AC123595.1, AC123595.2, ARRDC3-AS1, ARRDC3, GGCTP1, ENSG00000250362, ELL2,
AC104123.1, ERAP1, CHD1, LOC100289230, ST8SIA4, ENSG00000289912, SLCO4C1, PAM, MACIR, ENSG00000272523, ENSG00000289260, FER, MAN2A1, WDR36, AC008572.1, CAMK4, ENSG00000224032, SNORA13, REEP5, MCC, YTHDC2, TRIM36, CCDC112, LOC105379130, FEM1C,
TMED7, TMED7-TICAM2, TNFAIP8, SRFBP1, SNX2, CEP120, PHAX, LMNB1, LMNB1-DT, MARCHF3, C5orf63, ENSG00000279446, AC010424.3, SLC12A2, SLC12A2-DT, ISOC1, HINT1, RAPGEF6, LINC02863, IL4, ENSG00000230612, AFF4, AFF4-DT, SKP1, UBE2B,
ENSG00000273345, XTBD1, SAR1B, TXNDC15, HNRNPA0, ENSG00000120709, CDC25C, KDM3B, ENSG00000289267, EGR1, ETF1, ENSG00000289155, CTNNA1, CTNNA1-AS1, RNA5SP195, PAIP2, MZB1, STING1, UBE2D2, PURA, LOC124900193, ANKHD1, ANKHD1-DT, ANKHD1-EIF4EBP3, SRA1,
TMCO6, IK, NDUFA2, MIR3655, HARS2, HARS1, ENSG00000288892, DIAPH1, ENSG00000228737, ENSG00000289478, PCDH1, GNPDA1, ENSG00000285366, SH3RF2, GRXCR2, LARS1, GRPEL2, ENSG00000285736, SLC26A2, TCOF1, RBM22, ANXA6, AC008641.1, SLC36A1, ATOX1,
MFAP3, FAM114A2, GALNT10, SAP30L, SAP30L-AS1, CNOT8, FAXDC2, GEMIN5, TIMD4, CYFIP2, ENSG00000253653, CLINT1, RNF145, PWWP2A, MAT2B, RARS1, DOCK2, LCP2, LOC100128059, KCNIP1, KCNIP1-AS1, NPM1, STK10, ENSG00000253445, RPL26L1,
RPL26L1-AS1, CPLX2, FAF2, RNF44, CDHR2, NSD1, GRK6, PRR7, FAM193B, ENSG00000272459, TMED9, RMND5B, CLK4, ZNF354A, RUFY1, CANX, LTC4S, SQSTM1, MGAT1, ENSG00000280161, AC008443.9, TRIM41, MIR4638, RACK1, SNORD95,
ENSG00000233937, TRIM52, ENSG00000248275, EXOC2, ENSG00000271727, GMDS, GMDS-DT, LINC01600, LINC02521, WRNIP1, ENSG00000230438, LINC01011, RIPK1, ENSG00000272277, BPHL, FAM50B, ECI2, ECI2-DT, AL136309.4, RREB1, BLOC1S5, BLOC1S5-TXNDC5, EEF1E1, LOC105374910, ENSG00000265818,
GCNT2, PAK1IP1, C6orf52, TMEM14C, MAK, SMIM13, AL022098.1, AL445430.2, TMEM170B, LOC100130357, NOL7, ENSG00000261071, RANBP9, MCUR1, CD83, ENSG00000234261, ENSG00000232947, MYLIP, GMPR, ENSG00000286631, NUP153, ENSG00000272269, KIF13A, TPMT, KDM1B,
DEK, ENSG00000289981, CDKAL1, ENSG00000225832, KIAA0319, TDP2, ACOT13, C6orf62, LINC02828, ENSG00000288851, RIPOR2, LOC105374981, CMAHP, SLC17A3, TRIM38, LINC02980, H1-1, H3C1, H3C2, H2AC4, H1-2, H2BC4, ENSG00000291336, H2AC6, ENSG00000289117,
H3C4, H2AC7, H2BC7, ENSG00000282988, H2BC8, H2AC8, H2AC9P, H4C6, H4C8, ENSG00000289447, H3C9P, HCG11, LOC105374988, ABT1, H2BC11, H2AC11, H2AC12, MIR3143, ENSG00000290009, ZNF391, LOC100131289, H3C10, H4C11, H1-5, H4C13,
H2BC17, H2AC17, ZNF165, AL121944.1, ZNF311, ZDHHC20P1, HLA-H, ENSG00000230521, POLR1H, POLR1HASP, ENSG00000278773, TRIM15, TRIM39, HCG18, ENSG00000270604, ENSG00000288805, DHX16, FLOT1, ENSG00000272273, LINC00243, ENSG00000204528, HCG27, AL662844.4, LTA, ENSG00000289406,
CSNK2B, GPANK1, SNORD48, SNHG32, WHR1, DXO, PSMB8-AS1, PSMB8, PSMB9, TAP1, HLA-DMB, BRD2, AL645941.3, DAXX, KIFC1, ITPR3, LEMD2, HMGA1, SMIM29, SMIM29-AS1, ILRUN-AS1, SNRPC, TAF11, ANKS1A, ZNF76,
PPARD, RPL10A, MAPK14, KCTD20, PXT1, STK38, PI16, MTCH1, PIM1, RNF8, CMTR1, ENSG00000229559, MDGA1, ZFAND3, ZFAND3-DT, BTBD9, SAYSD1, TREML2, TOMM6, USP49, BYSL, MED20, ENSG00000288721, CCND3, TAF8,
MRPS10, UBR2, TBCC, BICRAL, RPL7L1, CNPY3, ENSG00000287825, DLK2, TJAP1, LOC124900224, XPO5, POLH, MAD2L1BP, GTPBP2, HSP90AB1, AARS2, CDC5L, SUPT3H, RUNX2, ENSG00000271857, CLIC5, ENPP4, AL035701.1, CD2AP, ENSG00000270761,
CENPQ, MMUT, MCM3, EFHC1, PAQR8, TMEM14A, BEND6, LINC00680, LOC101927293, ENSG00000283352, FAM135A, FAM135A-AS1, SMAP1, OGFRL1, MTO1, EEF1A1, ENSG00000229862, SLC17A5, CD109, CD109-AS1, CDC50A, TMEM30A-DT, TTK, UBE3D, CYB5R4,
CEP162, NT5E, SYNCRIP, ENSG00000271793, ENSG00000111850, RNGTT, ENSG00000280277, ENSG00000289931, PNRC1, PNRC1-DT, UBE2J1, ANKRD6, LOC644269, RN7SKP110, BACH2, ENSG00000260271, GPR63, KLHL32, FAXC, PNISR, ENSG00000228506, TSTD3P, ASCC3, ENSG00000260000, RTN4IP1,
QRSL1, MTRES1, BEND3, PDSS2, ENSG00000286562, ENSG00000287044, FOXO3, RNU6-653P, RNY3P11, RPL7P28, SMPD2, PPIL6, ZBTB24, ZBTB24-DT, AMD1, GTF3C6, RPF2, ENSG00000229276, FYN-DT, HDAC2, ENSG00000228624, DSE, TSPYL1, RWDD1, ENSG00000289304,
GOPC, NUS1, ENSG00000289372, MCM9, AL137009.1, MAN1A1, AL078600.1, ENSG00000272714, SERINC1, PKIB, ENSG00000279114, NCOA7, HINT3, L3MBTL3, AL355581.1, MED23, ENPP3, RPS12, SNORD101, ENSG00000290029, AHI1, AHI1-DT, BCLAF1, LOC124901408, HEBP2,
ENSG00000215878, CITED2, HIVEP2, ENSG00000217495, FUCA2, ENSG00000257065, STX11, UTRN, ZC3H12D, PPIL4, LATS1, LOC645967, PCMT1, ULBP1, MTHFD1L, ZBTB2, HSPA8P15, DCPH1, RMND1, SCAF8, ARID1B, ZDHHC14, AL117344.2, SNX9, SYNJ2,
TMEM181, EZR, TAGAP-AS1, WTAP, MRPL18, TCP1, LPAL2, PACRG, PRKN, SFT2D1, LOC100289495, MPC1, ENSG00000261420, RNASET2, ENSG00000249141, AL356123.1, LOC101929614, ENSG00000227508, PDCD2, DNAAF5, PRKAR1B, SUN1, GET4, COX19, INTS1,
MAFK, PSMG3, PSMG3-AS1, ELFN1-AS1, MAD1L1, EIF3B, BRAT1, GNA12, SDK1, AC072054.1, AP5Z1, RADIL, RNF216P1, ZNF890P, TNRC18, ENSG00000290091, MIR589, ACTB, AC006483.2, RNF216, OCM, EIF2AK1, AC004895.1, USP42, ZDHHC4,
INTS15, LOC124901582, ZNF316, ENSG00000290835, RPA3, UMAD1, ENSG00000283549, ENSG00000233108, ANKMY2, BZW2, AHR, LOC101927609, ENSG00000283321, POLR1F, STEAP1B-AS1, IL6, HYCC1, NUP42, OSBPL3, CYCS, SNX10-AS1, TAX1BP1, TAX1BP1-AS1, CPVL, CHN2,
AC004593.2, NOD1, GARS1, ENSG00000196295, AVL9, LSM5, KBTBD2, NT5C3A, ENSG00000287249, SEPTIN7, SEPTIN7-DT, EEPD1, ANLN, MATCAP2, AC007349.4, ENSG00000290087, EPDR1, ENSG00000290084, RN7SL496P, CDK13, ENSG00000259826, MPLKIP, SUGCT, ENSG00000290065, STK17A,
MRPS24, URGCP, URGCP-MRPS24, UBE2D4, DBNL, ENSG00000288746, POLM, TMED4, AC004938.2, OGDH, ZMIZ2, PPIA, H2AZ2, H2AZ2-DT, MIR4657, PURB, AC004854.2, MYO1G, SNHG15, FASTKD4, HUS1, IKZF1, SEC61G, SEC61G-DT, LANCL2,
NIPSNAP2, CCT6A, PSPH, CHCHD2, ZNF736, GUSB, CRCP, ENSG00000290090, TPST1, RABGEF1P1, KCTD7, ENSG00000284461, RABGEF1, AC027644.3, ENSG00000289177, GTF2IRD1P1, TMEM248, AUTS2, POM121, AC211476.2, NSUN5, BAZ1B, BCL7B, ELN-AS1, LIMK1,
RFC2, GTF2I, RHBDD2, POR, MIR4651, STYXL1, MDH2, ENSG00000289059, YWHAG, CCDC146, ENSG00000214439, ENSG00000291121, GSAP, SEMA3D, TMEM243, DBF4, SLC25A40, ADAM22, ENSG00000105793, ENSG00000280440, MTERF1, LOC112267986, PEX1, RBM48, AC000065.2,
AC000065.1, CDK6, CASD1, SDHAF3, TECPR1, TRRAP, ARPC1B, PDAP1, BUD31, ATP5MF, ATP5MF-PTCD1, ZNF789, ZNF394, ZNF655, ENSG00000272647, LOC105375423, MCM7, AP4M1, MBLAC1, AC073842.2, TRAPPC14, ENSG00000289690, ENSG00000289691, PPP1R35, PPP1R35-AS1,
TSC22D4, ENSG00000289760, GNB2, GIGYF1, POP7, TRIM56, AP1S1, CUX1, ALKBH4, LRWD1, MIR5090, FAM185A, AC105052.5, PMPCB, ORC5, ENSG00000228393, KMT2E, ENSG00000239569, SRPK2, NAMPT, AC005050.3, CTB-30L5.1, CCDC71L, PRKAR2B, HBP1,
DUS4L, COG5, DUS4L-BCAP29, CBLL1, CBLL1-AS1, PNPLA8, DNAJB9, THAP5, LOC105375448, IFRD1, LOC128031837, ENSG00000288640, SMIM30, ENSG00000289630, TES, ENSG00000279086, CAPZA2, LSM8, NDUFA5, POT1, ENSG00000224897, LRRC4, RBM28, RNU7-27P, IMPDH1,
TNPO3, TPI1P2, KLHDC10, MKLN1, MKLN1-AS, CHCHD3, RNU6-92P, BPGM, STMP1, ZC3HAV1, LUC7L2, FMC1, FMC1-LUC7L2, AC083880.1, PARP12, SLC37A3, BRAF, MRPS33, DENND11, PRSS2, GSTK1, EPHA1-AS1, TCAF1, TPK1, EZH2,
ZNF425, RN7SL521P, ZNF212, AC073314.1, ZNF746, ZNF862, ZNF775, GIMAP8, NOS3, CDK5, SLC4A2, TMUB1, ABCF2, ABCF2-H2BK1, RHEB, PRKAG2, GALNT11, KMT2C, LINC01003, ACTR3B, ENSG00000289146, PAXIP1, PAXIP1-DT, HTR5A, INSIG1,
INSIG1-DT, LMBR1, UBE3C, LOC105375614, NCAPG2, ESYT2, AC245164.2, MCPH1, MCPH1-DT, MFHAS1, PPP1R3B, MIR124-1HG, MIR124-1, MSRA, ENSG00000260093, AC034111.2, ENSG00000253695, PINX1, CTSB, ZDHHC2, VPS37A, CNOT7, MTUS1, PCM1, ASAH1,
ENSG00000245281, AC021613.1, FHIP2B, REEP4, POLR3D, MIR320A, CCAR2, RHOBTB2, TNFRSF10C, TNFRSF10A, TNFRSF10A-DT, AC100861.2, CHMP7, MIR6876, KCTD9, CDCA2, TRIM35, CLU, CCDC25, PBK, LOC100130612, ZNF395, EXTL3, EXTL3-AS1, DUSP4,
ENSG00000285601, GSR, WRN, PURG, TTI2, SNORD13, PLPBP, BRF2, RAB11FIP1, EIF4EBP1, BAG4, LSM1, DDHD2, AC084024.4, NSD3, AC087623.2, AC087623.3, TACC1, PLEKHA2, GOLGA7, AC009630.2, KAT6A, ENSG00000271938, VDAC3, SLC20A2,
SMIM19, THAP1, ENSG00000286837, HGSNAT, ENSG00000253186, ENSG00000290028, MCM4, PRKDC, UBE2V2, RB1CC1, ENSG00000288818, TCEA1, MRPL15, CHCHD7, PLAG1, NSMAF, RAB2A, ENSG00000251396, CHD7, RRS1, RRS1-DT, MYBL1, SGK3, ENSG00000245910, ARFGEF1,
ARFGEF1-DT, LACTB2-AS1, MSC, MSC-AS1, C8orf89, RDH10, RPL7, STAU2, UBE2W, ENSG00000258677, ENSG00000286113, PEX2, ENSG00000288756, IL7, ENSG00000285744, TPD52, RNU7-174P, ZNF704, AC012533.1, PAG1, ENSG00000253677, FABP5, LRRCC1, WWP1, WWP1-AS1,
RMDN1, TMEM64, LOC124906712, NDUFAF6, CFAP418, CFAP418-AS1, MTDH, AP002982.2, LAPTM4B, VPS13B, VPS13B-DT, FBXO43, POLR2K, AP003472.2, ANKRD46, YWHAZ, ENSG00000202360, ZNF706, ENSG00000253633, LOC101927245, ENSG00000253669, AZIN1, ENSG00000253320, ENSG00000289653, ZFPM2,
TRPS1, MIR3610, EXT1, DSCC1, MTBP, MRPL13, SNTB1, ENSG00000272502, DERL1, AC068228.3, ATAD2, RNF139, RNF139-DT, NDUFB9, TATDN1, SQLE, SQLE-DT, TRIB1, LINC02964, ENSG00000253438, ENSG00000253543, MYC, MIR1205, PVT1, ENSG00000253720,
NDRG1, ENSG00000283197, ENSG00000289050, AC133634.1, CHRAC1, ENSG00000280326, PTK2, DENND3, JRK, THEM6, LNCOC1, AC108002.1, ZFP41, ENSG00000264668, MINCR, ZNF696, ENSG00000272172, EEF1D, TIGD5, PYCR3, SCRIB, PLEC, CYC1, SCRT1, SLC52A2,
CATSPERQ, ENSG00000271698, ADCK5, CPSF1, AC233992.3, KIFC2, TMEM276-ZFTRAF1, TMEM276, SLC33A2, ZNF34, ZNF7, DOCK8, AL158832.1, PUM3, ENSG00000289552, SPATA6L, JAK2, CD274, RIC1, INCR1, ERMP1, RANBP6, UHRF2, LINC02851, AL354707.1,
KDM4C, DMAC1, NFIB, ZDHHC21, SNAPC3, PSIP1, CCDC171, RPS6, MLLT3, CDKN2A, CDKN2B-AS1, AL449423.1, AL157937.1, CAAP1, B4GALT1, B4GALT1-AS1, CHMP5, BAG1, NFX1, AQP3, UBE2R2, UBAP2, ENSG00000288949, DCAF12, MYORG,
DNAI1, FAM219A, GALT, ENSG00000258728, LOC730098, AL162231.2, ENSG00000261215, STOML2, ATOSB, TESK1, ENSG00000288586, LOC101926948, CCDC107, RMRP, ARHGEF39, CREB3, TLN1, MIR6853, TMEM8B, HINT2, RNF38, MELK, AL450267.1, POLR1E, RNA5SP283,
LINC01410, AL512625.3, FXN, ENSG00000285130, PTAR1, SMC5, ENSG00000268364, CEMIP2, ABHD17B, C9orf85, ZFAND5, ENSG00000288865, C9orf40, ENSG00000203321, NMRK1, OSTF1, RFK, GCNT1, TLE4, UBQLN1, UBQLN1-AS1, KIF27, AGTPBP1, GAS1, GAS1RR,
CKS2, MIR3153, SECISBP2, SEMA4D, AL355607.1, AUH, SPTLC1, IARS1, ECM2, IPPK, FGD3, MIRLET7A1HG, ENSG00000158169, AL161729.2, ERCC6L2-AS1, ERCC6L2, AL133477.2, TDRD7, AL512590.3, AL499604.1, HEMGN, ANP32B, TGFBR1, TEX10, ZNF189,
MRPL50, CT70, SLC44A1, FSD1L, DNAJC25, DNAJC25-GNG10, LRRC37A5P, UGCG, SNX30, SNX30-DT, FKBP15, POLE3, C9orf43, RGS3, AL138895.1, WHRN, ENSG00000230284, DELEC1, TRIM32, ASTN2, FBXW2, B3GALT9, PHF19, TRAF1, C5,
CNTRL, DAB2IP, RBM18, MRRF, RC3H2, PSMB7, RPL35, ARPC5L, ENSG00000229582, AL356309.2, ENSG00000279137, ENSG00000288995, CDK9, MIR3960, MIR2861, ST6GALNAC6, ST6GALNAC6-1, DPM2, SLC25A25, NAIF1, ENSG00000234771, PTGES2, PTGES2-DT, BBLN, CIZ1,
GOLGA2, SWI5, SLC27A4, GLE1, SPTAN1, LOC101929270, DYNC2I2, SET, ZER1, TBC1D13, LRRC8A, KYAT1, NUP188, DOLK, SH3GLB2, MIGA2, LOC124900275, NTMT1, TOR1A, ENSG00000224988, ENSG00000288956, FNBP1, PRRC2B, RAPGEF1, MED27,
TTF1, BARHL1, AK8, SPACA9, SURF1, SURF2, BRD3, WDR5, ENSG00000273249, RNU6ATAC, MRPS2, PIERCE1, CAMSAP1, ENSG00000238058, UBAC1, LINC02846, QSOX2, DNLZ, SNAPC4, SEC16A, C9orf163, NOTCH1, NALT1, MIR4674, AGPAT2,
SNHG7, AJM1, TRAF2, MIR4479, ABCA2, TPRN, TUBB4B, CD99P1, MIR6089, LINC03112, HCCS, HCCS-DT, GEMIN8, RPL35AP37, SYAP1, PHKA2, ENSG00000286724, SH3KBP1, BCLAF3, EIF1AX, RPS6KA3, MBTPS2, SAT1, SAT1-DT, LOC127933115,
ZFX, ZFX-AS1, POLA1, TASL, TAB3, DMD, ATP6AP2, USP9X, KDM6A, ENSG00000270069, ENSG00000231566, KRABD4, ZNF674-AS1, ZNF674, NDUFB11, RBM10, UBA1, SYN1, UXT, UXT-AS1, EBP, ENSG00000286268, WAS, SLC35A2, KCND1,
PRAF2, GPKOW, ENSG00000289245, MAGIX, ENSG00000279422, PLP2, AC232271.1, MAGED1, SMC1A, RIBC1, GNL3L, KLF8, UBQLN2, SPIN3, SPIN2B, AL022157.1, SPIN4, ARHGEF9, YIPF6, ENSG00000289038, PJA1, LOC107985688, RPS4X, JPX, ENSG00000274430,
ENSG00000276784, RLIM, P2RY10, BRWD3, LOC124905202, APOOL, TIMM8A, PSMD10, ATG4A, DOCK11, SLC25A5, SLC25A5-AS1, RNF113A, NDUFA1, ENSG00000101883, NKAPP1, ZBTB33, C1GALT1C1, ELF4, RAB33A, ZNF280C, STK26, RAP2C, RAP2C-AS1, MBNL3,
HS6ST2, RTL8A, SMIM10L2B, MMGT1, SLC9A6, LINC00892, CD40LG, FMR1, FMR1-AS1, ENSG00000274086, IDS, MTMR1, VMA21, AF274853.1, TREX2, HAUS7, L1CAM, ARHGAP4, HCFC1, TMEM187, FLNA, AC245140.3, RPL10, AC245140.2, DNASE1L1,
TAFAZZIN, ZFY, PRKY, ENSG00000289826, DDX3Y, ENSG00000234620, KDM5D, KDM5D-DT, EIF1AY, TTTY10
